resistance to chemicals: increased (potassium chloride)
Saccharomyces cerevisiae S288C, Saccharomyces Genome Database phenotype annotations

Parent terms: is a resistance to chemicals: increased

Genes whose perturbation gives this phenotype (1):
- MOH1 (Moh1p): null, classical genetics PMID:28173693
